Set: periventricular stratum of Ist
Species: Mus musculus (genes given as human orthologs)
Database: Harmonizome dataset Allen Brain Atlas Adult Mouse Brain Tissue Gene Expression Profiles
Set type: tissue
Association: gene-tissue associations by differential expression of gene across tissues
Measurement: gene expression by in situ hybridization

High expression (411):
WASHC4, GPR176, FAM120C, TVP23A, BTNL9, SARS2, HMGCLL1, H2BW2, SHROOM4, CERS1, GPATCH11, NSD2, CECR2, RPAIN, CRYGB, PPIL4, GJD3, NFKBIB, SUN3, PLXNA1, TMEM86B, SHMT2, KCNJ1, HNF1A, NIPAL1,
HAUS6, RRAS, FEN1, TACR2, VIRMA, SPAG11B, CITED1, PLCXD3, NEUROD4, LENG1, FERMT1, NEK3, DRD5, ZFP90, NINL, C8G, NHEJ1, CLEC11A, PAX5, HOXA6, CRYGD, RUFY1, DCAF15, GTPBP4, ME1,
FLII, LRRC24, SLC29A2, IL12A, ZNF592, LPCAT1, PBK, PRR14L, IFNA4, HNF4G, DDX51, INSC, CBX1, BPI, CD80, KIZ, RUVBL2, USP6NL, HTRA2, FAABTP, OR51D1, WBP2NL, SPX, FAT1, RPS18,
UBE3D, PLEKHA3, SIX6, STBD1, PEG3, PWWP2B, BTBD2, KRT14, ALG5, POLG2, BRIX1, SLC37A4, TRIM39, SNAPC5, ATPSCKMT, ERICH6, IL23A, GGPS1, SENP8, TUFT1, RNF212, CRYGN, ARHGAP15, PEDS1, ITGA8,
LILRB4, COXFA4L2, NEUROG1, WDFY2, PHF8, CTDSPL, TAS2R60, HTR2C, OR4B1, RTKN2, CCDC87, DTWD2, CCT6A, TIMM9, MMP13, C19orf81, ZIK1, CTPS2, PHRF1, ZSCAN22, FYTTD1, SETX, ADIPOR1, CCDC66, RARS1,
EPHB1, RPS20, OR1N2, LRRIQ4, ITPR3, TXNRD1, ZNF471, ARL14EPL, FBXW8, GLYR1, FCRL1, KAT2B, FBXO5, NFATC2, PNLIP, TRIM23, ABCA1, GGA3, PHF1, CAND1, CDKL1, DDX28, SKIC2, LMLN, GAMT,
CYP3A7, ZNF169, ZNF469, MYBPHL, DIAPH1, DHX35, YTHDC2, NUBP1, CIP2A, WWOX, C5orf63, RPL37, MAN2C1, TSEN15, SPEM1, SIRT1, EPHB2, RNF113A, LYPD6B, FCHSD2, LARP4B, FBXL17, NR2E1, RECQL, BMP10,
ALOXE3, MAPKAPK3, ZNF354B, SS18L2, ERGIC2, ZFP30, SIMC1, RCE1, PCDHGB3, ZCCHC2, S100A13, ASGR2, CYSRT1, CMC1, AKR1C3, GPR183, IKBIP, ZNF846, PFKFB1, QTRT2, RPS4Y1, AMBN, HNRNPR, C8A, SLC45A4,
KLF14, TENT4A, ZNF106, FNDC7, CDC7, CCDC17, RASSF5, EID3, USP9X, TINF2, ABCC12, GPR139, LPCAT2, SLC7A6, FAM221B, NUP35, AP1M2, TFCP2L1, TTC3, COLGALT2, TMEM102, GPR180, RXYLT1, HSF2BP, AMIGO3,
WRN, CDAN1, TMEM117, CKAP5, MRE11, AP1S2, FARSA, VSX1, LIF, SCAMP3, MEX3D, OR8I2, MTERF3, SDHAF2, CRBN, SNX18, LRRC10, TBKBP1, EIF1AX, AOC2, KLHL6, UGT2A2, CGAS, LRRC75B, SYMPK,
BMP2K, HMOX1, PABPC1L, APC, CPXM2, ORC4, EVA1C, FKBP11, CA1, POLR2M, CAD, UBE2U, SPACA3, TMEM94, VWA8, GPR149, ZNF189, SPCS1, KLK10, PREPL, GIP, NIM1K, BPIFB6, CFAP57, TCEANC2,
PCID2, DRG1, MAPKBP1, TNFAIP8, ADGRG6, NQO2, CAPN7, SP1, GDPD1, MON1A, GPKOW, IFT43, TRERF1, ZNF407, NAXE, PAQR8, RWDD1, ZNF174, PRICKLE3, ZNF226, SAMM50, MOGS, CYTH4, S100A9, GPAA1,
POFUT1, BNC2, TRAF1, CXXC4, ADAM9, ZNF524, S100A14, NSRP1, POU2AF2, MAGEA11, UGT1A6, ZNF48, TTC23L, MAP3K13, RAB5B, GNE, CDK12, RPL13, TRIM8, LTBR, OGG1, USH2A, LVRN, KCNMB2, VTI1A,
ZFP1, DUOX1, RPTN, MCF2, MFAP5, GLB1, NMRK2, METTL16, RPP30, TANGO6, C16orf54, TMEM60, SH2D6, EXOC2, TNKS, FUT9, HOXB13, BFSP1, ATP6V1G3, MSX2, PPP2R2D, MAGEB5, RND1, MYO3A, ERN1,
HCFC1R1, IFT122, SLC4A9, PLS1, NOTCH1, SEMA7A, TXNL4A, PDCL3, CDH16, TMCO6, IGHMBP2, UXT, HILPDA, ORAI1, TRAPPC1, PLIN5, SETD1A, INKA1, ZFAND2A, DNHD1, HAT1, SFXN1, TTLL10, CIDEC, SMG7,
YJU2B, SHROOM2, DLX4, TAS2R4, PIGQ, ZNF526, FAM47A, HSF4, INCA1, CDC5L, CREBRF, DSCAM, RNMT, ASB12, SGCB, GALK1, CHAT, RAB4B, THEM5, MTIF3, STC2, PER3, TSPAN6, SMIM7, ZFP91,
NCBP3, ZNF235, KLHL14, NR0B2, IRX4, EXD1, RBM46, MPHOSPH9, BEST1, CNTLN, PROP1

Low expression (315):
CIAO3, KLHL3, CINP, TWF2, CTSK, PDC, FBP2, PRDM9, SPTB, NRARP, DMBT1, STMND1, DNMT3L, CNOT8, OR1B1, CD53, SEC63, C10orf62, CLDN6, MPG, TEX44, GOLPH3L, RPP40, ULBP1, ANXA13,
EXO5, G6PC1, CARM1, MOGAT2, TAP2, TRIB3, MFSD2B, PARD3, SLC35D4, CCN4, TIPE1, RTL4, NEURL2, USB1, SLC25A32, FXYD1, COL22A1, UQCRQ, JMJD4, EIF4EBP3, GEMIN5, SHMT1, FOXD1, GASK1B, LMO7,
FBXW9, RASSF7, ZDHHC5, OR2T1, SH3RF3, ADAMTS18, ILF2, TARM1, CYP3A5, GAS2L3, PHF7, IL2RB, TXNDC11, ADAMTS20, ZFP3, GP6, SLC35B3, EFCAB7, PKD1L2, ALG3, NOS2, CCNB1, CENPH, UTP25, FBXO8,
HAUS1, HGFAC, PPP1CA, FARS2, GALC, TMEM53, CLBA1, A4GALT, SURF4, TRPC7, SIM1, ANO2, NPBWR1, LARP1, SMTNL2, ARL14, TAPBPL, BSPRY, LPAR5, FJX1, NDST2, OR4C45, CD96, ZXDC, SLC15A3,
SEC16A, THRB, KMO, CSRNP2, PDE6A, PGM2, MAP4K1, RNF144B, CFB, KDM8, CD109, CD86, ANKRD22, IRF4, CNOT6L, MGME1, C12orf60, RMND5B, TOPORS, GMNC, NT5E, MOV10L1, ZFP42, ADI1, DNASE2,
ALG9, ACTRT3, MNMIP1, NOP16, PELI1, YAE1, SGIP1, RNF2, SDCBP2, GSTO2, ALKBH8, ZNF691, SLC43A1, GEMIN4, CDC42EP5, CIMAP1A, CHRNE, TMEM209, SLC26A2, ARID5A, ANKMY2, CCNJ, EGR4, UCHL5, RGL3,
GRAP2, ACAP3, SURF6, VPS16, TRAM2, BEND3, TAAR6, SOCS6, MMP12, CCDC117, STOM, ZFYVE26, ARG1, HEG1, HOXA7, SULT1C2, C6orf15, MMRN1, INHBC, CCNH, PLAC1, BRPF3, ZNF613, C9orf40, C11orf24,
NAT8, TEX22, IL6R, EFCAB6, EIF4EBP2, DAPP1, TIAM1, SYPL2, RAMP2, C4orf17, NOC2L, SLC4A1, ADH1C, MGAT1, CCS, CASP7, TEX13A, C2, DDX6, SEH1L, SNTA1, MAP3K21, HAO2, PEAR1, ARHGAP30,
KRT84, RMND1, SLC51B, C20orf173, TAS2R40, C1QTNF9B, JHY, PGK2, CCL22, YBX1, SELENON, NDST1, TMEM171, REG1A, TBX10, METTL22, ATP6V0A4, LYZL1, SERP1, DAZ2, MFRP, TRPV2, ZNF292, CHAC2, TSSK3,
DNAJB13, B3GALT2, FANCB, EDDM3B, YAP1, ATF6, DENND6A, EFL1, ARL5B, HTR2B, RAG1, ZNF879, ADAM21, OSGIN1, COX16, PCGF1, GNPAT, CACUL1, VPS54, TSPAN33, SLC12A7, FBXO6, PLA2G3, CLPX, TMEM114,
ERCC8, UBQLNL, DEPTOR, LMBRD1, DDX3Y, RNF167, PRR5, PSMG3, ANGPT1, FSCN3, FRAS1, ALPK3, TCL1A, SPNS3, CYP26A1, MAGT1, HTR3A, GDF2, VPS4A, CPA3, MRPL27, PEX11A, C1D, ZNF697, DNASE1L1,
PHF21B, GTF2H1, CFAP96, SPATA7, HSD17B12, FOXR1, HS1BP3, TAB2, RNASE13, SFT2D2, OR2T6, TMEM248, DNAH2, RTN4RL1, NLRP5, CHCHD6, SORBS2, MMP21, PKN2, SNORC, BCL2L2, INMT, HNRNPF, RNFT2, ELMO3,
DNTTIP2, LAIR1, TREM1, NRAS, LOC102723899, UGT3A1, HDGFL2, RGS4, PPWD1, TAGLN2, RFC4, STK4, ITGB5, CACNB1, MOSMO
